Set: hypoplasia of the ulna
Species: Homo sapiens
Database: Harmonizome dataset HPO Gene-Disease Associations
Description: Underdevelopment of the ulna. (Human Phenotype Ontology, HP_0003022)
Link: http://compbio.charite.de/hpoweb/showterm?id=HP:0003022
Set type: phenotype
Association: gene-phenotype associations by mapping disease genes to disease phenotypes
Measurement: association by data aggregation

Genes (23):
- B2M (beta-2-microglobulin)
- BMPR1B (bone morphogenetic protein receptor type 1B)
- CHD7 (chromodomain helicase DNA binding protein 7)
- CHST3 (carbohydrate sulfotransferase 3)
- COL2A1 (collagen type II alpha 1 chain)
- DHODH (dihydroorotate dehydrogenase (quinone))
- DYNC2H1 (dynein cytoplasmic 2 heavy chain 1)
- FGF10 (fibroblast growth factor 10)
- FGFR2 (fibroblast growth factor receptor 2)
- FGFR3 (fibroblast growth factor receptor 3)
- GDF5 (growth differentiation factor 5)
- IHH (Indian hedgehog signaling molecule)
- JAG1 (jagged canonical Notch ligand 1)
- LRP4 (LDL receptor related protein 4)
- PIGT (phosphatidylinositol glycan anchor biosynthesis class T)
- RECQL4 (RecQ like helicase 4)
- RPL26 (ribosomal protein L26)
- SALL4 (spalt like transcription factor 4)
- SCARF2 (scavenger receptor class F member 2)
- SEMA3E (semaphorin 3E)
- SHOX (SHOX homeobox)
- TBX3 (T-box transcription factor 3)
- ZBTB16 (zinc finger and BTB domain containing 16)
